SIMC1 (Homo sapiens): relations recorded in curated interaction databases

SIMC1 interacts with BBS7 (IntAct/BioGRID) [PMID 28514442, 33961781]; C5AR2 (IntAct/BioGRID) [PMID 28514442, 33961781]; CCT8L2 (BioGRID) [PMID 33961781]; COP1 (BioGRID) [PMID 37689310]; CSNK2A2 (BioGRID) [PMID 35271311]; CSNK2B (IntAct/BioGRID) [PMID 21900206]; CUL3 (BioGRID) [PMID 35563538]; DDX24 (BioGRID) [PMID 35864588]; DNAJB11 (IntAct/BioGRID) [PMID 21900206, 26186194, 28514442, 33961781]; DYNC1I2 (BioGRID) [PMID 28718761]; FPR1 (BioGRID) [PMID 33961781]; GPR17 (BioGRID) [PMID 33961781]; GPR182 (BioGRID) [PMID 33961781]; HCST (BioGRID) [PMID 33961781]; IL17RA (IntAct/BioGRID) [PMID 28514442]; KBTBD4 (IntAct/BioGRID) [PMID 28514442]; KLHL10 (IntAct/BioGRID) [PMID 28514442, 33961781]; MAGEA8 (BioGRID) [PMID 33961781]; NPTN (BioGRID) [PMID 33961781]; NPY2R (IntAct/BioGRID) [PMID 28514442, 33961781]; NSMCE1 (IntAct/BioGRID) [PMID 26186194, 28514442, 33961781]; NSMCE3 (BioGRID) [PMID 33961781]; OC90 (BioGRID) [PMID 33961781]; P2RY10 (BioGRID) [PMID 33961781]; PIAS4 (BioGRID) [PMID 33961781].
SIMC1 interacts with PLK1 (IntAct/BioGRID) [PMID 21900206]; PML (BioGRID) [PMID 34795231]; RECQL4 (BioGRID) [PMID 29229926]; RFPL4B (IntAct/BioGRID) [PMID 26186194, 28514442]; SDF4 (IntAct/BioGRID) [PMID 26186194, 28514442]; SLF1 (IntAct) [PMID 36373674]; SLF2 (IntAct/BioGRID) [PMID 33961781, 36373674]; SMC5 (IntAct) [PMID 36373674]; SMC6 (IntAct/BioGRID) [PMID 33961781, 36373674]; SPACA1 (BioGRID) [PMID 26186194]; SUMO1 (BioGRID) [PMID 23086935]; SUMO2 (BioGRID) [PMID 23086935, 29120074]; TUBA1A (IntAct) [PMID 27291054]; TUBA4A (IntAct/HPRD) [PMID 16169070]; TUBB3 (IntAct) [PMID 27291054]; VIRMA (BioGRID) [PMID 29507755]; WNK1 (IntAct) [PMID 20936779]; YWHAG (IntAct/BioGRID) [PMID 20936779]; YWHAZ (BioGRID) [PMID 20936779]; ZMYM2 (BioGRID) [PMID 32891193]; ZNF451 (IntAct) [PMID 36373674].